Organism: Homo sapiens
Source: miEAA, miRTarBase mature

microRNAs (27):
- hsa-miR-6844
- hsa-miR-199b-5p
- hsa-miR-98-5p
- hsa-miR-6774-5p
- hsa-miR-635
- hsa-miR-548c-3p
- hsa-miR-5190
- hsa-miR-6776-3p
- hsa-miR-4668-5p
- hsa-miR-199a-5p
- hsa-miR-218-5p
- hsa-miR-510-3p
- hsa-miR-186-5p
- hsa-miR-4276
- hsa-miR-2113
- hsa-miR-6773-5p
- hsa-miR-124-3p
- hsa-miR-6724-5p
- hsa-miR-552-5p
- hsa-miR-6851-3p
- hsa-miR-103a-3p
- hsa-let-7b-5p
- hsa-miR-16-5p
- hsa-miR-1825
- hsa-miR-296-5p
- hsa-miR-3934-3p
- hsa-miR-590-3p

microRNA set: NAA15
